Organism: Homo sapiens
Source: Enrichr library Enrichr Users Contributed Lists 2020
Set type: gene lists contributed by users
Resource: https://maayanlab.cloud/Enrichr

Genes (106):
- QPCT (glutaminyl-peptide cyclotransferase)
- EPHB2 (EPH receptor B2)
- GAA (alpha glucosidase)
- S100A9 (S100 calcium binding protein A9)
- THY1 (Thy-1 cell surface antigen)
- PRNP (prion protein (Kanno blood group))
- CD7 (CD7 molecule)
- PCOLCE (procollagen C-endopeptidase enhancer)
- CST3 (cystatin C)
- RNASE2 (ribonuclease A family member 2)
- SORD (sorbitol dehydrogenase)
- NAGA (alpha-N-acetylgalactosaminidase)
- DPP7 (dipeptidyl peptidase 7)
- DDR1 (discoidin domain receptor tyrosine kinase 1)
- SYPL1 (synaptophysin like 1)
- AKR1A1 (aldo-keto reductase family 1 member A1)
- GGTLC2 (gamma-glutamyltransferase light chain 2)
- FBN1 (fibrillin 1)
- GPD1 (glycerol-3-phosphate dehydrogenase 1)
- AMY2B (amylase alpha 2B)
- ACY1 (aminoacylase 1)
- DNASE2 (deoxyribonuclease 2, lysosomal)
- CST6 (cystatin E/M)
- COL6A1 (collagen type VI alpha 1 chain)
- DPEP1 (dipeptidase 1)
- PRSS8 (serine protease 8)
- CD44 (CD44 molecule (IN blood group))
- SHMT1 (serine hydroxymethyltransferase 1)
- GGTLC3 (gamma-glutamyltransferase light chain family member 3)
- LDHB (lactate dehydrogenase B)
- GGT3P (gamma-glutamyltransferase 3 pseudogene)
- APOD (apolipoprotein D)
- AMY1B (amylase alpha 1B)
- LGALS9 (galectin 9)
- CDHR5 (cadherin related family member 5)
- AKR7A2 (aldo-keto reductase family 7 member A2)
- PGLYRP1 (peptidoglycan recognition protein 1)
- AKR7A3 (aldo-keto reductase family 7 member A3)
- GAPDH (glyceraldehyde-3-phosphate dehydrogenase)
- VMO1 (vitelline membrane outer layer 1 homolog)
- RNASE1 (ribonuclease A family member 1, pancreatic)
- CD248 (CD248 molecule)
- IGLL5 (immunoglobulin lambda like polypeptide 5)
- LGALS9B (galectin 9B)
- SOD3 (superoxide dismutase 3)
- ISLR (immunoglobulin superfamily containing leucine rich repeat)
- CTSV (cathepsin V)
- APOH (apolipoprotein H)
- DSC2 (desmocollin 2)
- FUCA1 (alpha-L-fucosidase 1)
- KLK1 (kallikrein 1)
- CILP2 (cartilage intermediate layer protein 2)
- NCAM1 (neural cell adhesion molecule 1)
- LASP1 (LIM and SH3 protein 1)
- LGALS9C (galectin 9C)
- GGTLC1 (gamma-glutamyltransferase light chain 1)
- AMY1C (amylase alpha 1C)
- ARF3 (ARF GTPase 3)
- FBLN5 (fibulin 5)
- CKB (creatine kinase B)
- SELENBP1 (selenium binding protein 1)
- RNASE3 (ribonuclease A family member 3)
- NIT2 (nitrilase family member 2)
- ARSA (arylsulfatase A)
- HYAL1 (hyaluronidase 1)
- FBLN2 (fibulin 2)
- AMY1A (amylase alpha 1A)
- GGT2P (gamma-glutamyltransferase 2, pseudogene)
- CADM4 (cell adhesion molecule 4)
- SLURP2 (secreted LY6/PLAUR domain containing 2)
- AMY2A (amylase alpha 2A)
- KRT5 (keratin 5)
- CPVL (carboxypeptidase vitellogenic like)
- VSIG4 (V-set and immunoglobulin domain containing 4)
- SPP1 (secreted phosphoprotein 1)
- AKR7L (aldo-keto reductase family 7 like (gene/pseudogene))
- IGLL1 (immunoglobulin lambda like polypeptide 1)
- MME (membrane metalloendopeptidase)
- GM2A (ganglioside GM2 activator)
- AXL (AXL receptor tyrosine kinase)
- TPP1 (tripeptidyl peptidase 1)
- CTSH (cathepsin H)
- HSPB1 (heat shock protein family B (small) member 1)
- GGT1 (gamma-glutamyltransferase 1)
- LAMC1 (laminin subunit gamma 1)
- PKM (pyruvate kinase M1/2)
- KHK (ketohexokinase)
- ACP2 (acid phosphatase 2, lysosomal)
- CTSL (cathepsin L)
- KNG1 (kininogen 1)
- B4GALT1 (beta-1,4-galactosyltransferase 1)
- CNTFR (ciliary neurotrophic factor receptor)
- LCN2 (lipocalin 2)
- SERPINA7 (serpin family A member 7)
- VTN (vitronectin)
- NUTF2 (nuclear transport factor 2)
- CTSD (cathepsin D)
- CEL (carboxyl ester lipase)
- CD300LG (CD300 molecule like family member g)
- CILP (cartilage intermediate layer protein)
- CASP14 (caspase 14)
- GINM1 (glycosylated integral membrane protein 1)
- XPNPEP2 (X-prolyl aminopeptidase 2)
- ABHD14B (abhydrolase domain containing 14B)
- SGSH (N-sulfoglucosamine sulfohydrolase)
- EGF (epidermal growth factor)

Gene list: Log2 Fold Change by Category (Hashimoto patients/ Reference) Unit Vectors -0.13-(-0.03)
